# maturation of 5.8S rRNA

Organism: Dictyostelium discoideum
Source: Gene Ontology annotations
Aspect: biological process
Evidence codes: IBA biological aspect of ancestor; ISS sequence or structural similarity

Any process involved in the maturation of a precursor 5.8S ribosomal RNA (rRNA) molecule into a mature 5.8S rRNA molecule.

Genes annotated directly (1):
- nol9 (NUC156 family protein): involved in, ISS

Genes annotated directly: involved in, IBA (5):
DDB_G0272176, DDB_G0275633, DDB_G0277279, eIF6, mak16l

Further genes annotated to more specific terms (27):
bxdc5, DDB_G0271100, DDB_G0271724, DDB_G0276255, DDB_G0276783, DDB_G0280251, DDB_G0281839, DDB_G0283013, DDB_G0285377, DDB_G0289415, DDB_G0290031, DDB_G0291310, DDB_G0292468, DDB_G0292692, DDB_G0293412, drpp40, eriA, esf2, exosc10, fcf1, fsjC, pop1, rcl1, rpl37, rps21,
rrs1, wdr12

Identifier: GO:0000460
Parent terms: is a rRNA processing
Child terms with annotated genes: maturation of 5.8S rRNA from tricistronic rRNA transcript (SSU-rRNA, 5.8S rRNA, LSU-rRNA) (28)
